Kinase: FRK (fyn related Src family tyrosine kinase)
Species: Homo sapiens
Database: KEA3, Cheng.PPI library
Content: binding partners compiled by Cheng and colleagues

Interacting proteins (5):
ABI1 KHDRBS1 PTEN RAC1 RB1
